persistent fetal circulation syndrome
Homo sapiens, Harmonizome dataset DISEASES Text-mining Gene-Disease Association Evidence Scores

OMIM mapping confirmed by DO. [SN]. (Human Disease Ontology, DOID_13042)

Set type: disease
Association: gene-disease associations from automated text-mining of biomedical literature
Measurement: association by text-mining

Genes (172):
CRH, CSH1, CSH2, POMC, FCGRT, EDN1, NOS3, PDE5A, HSD11B2, IGFBP1, ABCG2, NPR1, PGF, GUCY2C, IGF1, EDNRA, SERPINA6, LEP, PSG8, CRHBP, ABCC2, CHID1, HSD11B1, NPPA, PTGIR,
EIF3M, INS, SLCO2B1, IGFBP2, ADM, UNC5D, ATP2B1, ALB, APOF, FST, HPGD, ISYNA1, TFAP4, SULT2A1, NPPC, LGALS1, IGFBP3, CYP3A7, SLC47A1, GH1, SOD2, FLT1, UAP1, SLC2A1, SLC38A5,
ABCG1, IGF2, AVP, SLC27A2, CHD3, SLC27A4, ABCB1, ABCG4, CXCL8, DECR1, FGR, EGR4, MLN, HSD3B1, STAB1, CSNK2B, SLC2A5, CPS1, RHD, EFNB2, GPR135, OXTR, MRPS7, PLTP, VDAC2,
PZP, PAM, MAP2K2, SLC43A2, IL6, AQP3, CAT, GYPC, ERV3-1, SOD3, TARBP2, TNF, NAGS, SLC6A11, GHSR, ABCC9, MLX, SLC22A3, MGAM, SULT1A4, F9, SOX6, RHCE, ABCC5, SLC27A1,
TF, POR, UCN, KRT84, PPIG, PLIN2, INHA, PRL, SLC30A1, CYB5A, S100G, DDAH2, TTR, AQP8, NECTIN2, HSD3B2, SNRNP70, AFP, CRHR1, ANXA6, GCH1, GH2, SLC35A2, NEO1, SSB,
ABCC1, SCP2, LNPEP, TRIM21, GPX4, RAMP1, GPX5, SRY, NOTCH1, ABCA1, RUNX3, NR3C1, ABCB4, ACE, TPH1, GPX1, SLC8A1, HLA-G, DDAH1, SHC2, CLNK, PPP1R14A, PROC, SHC4, GUSB,
SERPINH1, PRDM16, VDAC1, PPARG, GHRL, LIPG, PTGDS, STC1, GLUL, SULT1E1, ABCA3, F2R, APOA1, ERAS, ARHGEF16, KCNJ8, FLNB, RHAG, GAST, SCARB1, PDLIM1, SLCO1B3
